histone H2AK5 acetyltransferase activity
Rattus norvegicus, Gene Ontology annotations

Catalysis of the reaction: acetyl-CoA + histone H2A L-lysine (position 5) = CoA + histone H2A N6-acetyl-L-lysine (position 5).

Identifier: GO:0043999
Synonyms: histone acetylase activity (H2A-K5 specific); histone acetyltransferase activity (H2A-K5 specific); histone H2A-K5 acetyltransferase activity; histone lysine N-acetyltransferase activity (H2A-K5 specific)
Parent terms: is a histone H2A acetyltransferase activity
Aspect: molecular function
Evidence codes: ISO sequence orthology

Genes annotated directly (1):
- Kat5 (lysine acetyltransferase 5): enables, ISO
